# glutamate:sodium symporter activity

Organism: Homo sapiens
Source: Gene Ontology annotations
Aspect: molecular function
Evidence codes: IBA biological aspect of ancestor; IDA direct assay; IEA electronic annotation; IMP mutant phenotype

Enables the transfer of a solute or solutes from one side of a membrane to the other according to the reaction: glutamate(out) + Na+(out) = glutamate(in) + Na+(in).

Genes annotated directly (5):
- SLC1A1 (solute carrier family 1 member 1): enables, IDA PMID:8857541; IBA; IEA
- SLC1A2 (solute carrier family 1 member 2): enables, IDA PMID:15265858; IBA; IEA
- SLC1A3 (solute carrier family 1 member 3): enables, IDA PMID:20477940; IMP PMID:8123008; IBA; IEA
- SLC1A6 (solute carrier family 1 member 6): enables, IDA (occurs in plasma membrane) PMID:7791878; IBA; IEA
- SLC1A7 (solute carrier family 1 member 7): enables, IDA PMID:9108121; IBA; IEA

Identifier: GO:0015501
Synonyms: sodium/excitatory glutamate symporter activity
Parent terms: is a amino acid:sodium symporter activity; is a sodium:dicarboxylate symporter activity
Child terms with annotated genes: high-affinity L-glutamate transmembrane transporter activity (5)
